Transcription factor: HSFX2 (heat shock transcription factor family, X-linked 2)
Species: Homo sapiens
Database: ChEA3 tissue library, all tissues
Content: genes co-expressed with the factor in samples of this tissue

Co-expressed genes (300):
RP1-96H9.5, RP3-407E4.3, TMEM26, AC023283.1, AC006116.14, MAGEB3, MRRFP1, TMEM89, WT1, MTND6P21, CTD-3199J23.6, GATA4, GPAA1P1, RP1-161N10.1, SPG7, RP11-674I16.2, CTD-2651B20.4, PCDHB10, ARMC12, RANBP6, ARHGEF33, PCYOX1, RP4-682E18.1, AC022153.1, C19orf67,
ANO7L1, MATR3, HMGN1P3, ENPP7P7, NRK, SPEN, ZNF804B, MAP3K15, MAP2K4P1, ITSN1, MIA-RAB4B, C1QBPP2, INHA, EDRF1, AC005758.1, HBS1L, RP11-408E5.4, CLEC18B, OSTCP4, SIRT3, PHF24, CES5AP1, MAFF, AMHR2, RBAK-RBAKDN,
RP4-713B5.2, RFX3, CH17-472G23.4, RP13-395E19.4, DHH, RPL9P30, KCNIP4, TMEM167B, RNF215, FBXO11, SLC25A22, DDIT3, MTND5P9, AC016700.6, VPS13B, ZDHHC8BP, P3H3, RHOT2, C3orf18, TPTE2P1, RP5-862P8.2, RUMY1, SERPINA5, ZFAND5, OBP2B,
VSTM5, CAND2, SLC39A13, SUGP1, RBM25, USP29, GUCA1A, AC005776.1, FNTB, GSTT2B, PPP2CB, GET4, SERPINF1, ADD2, MMP21, BX842568.2, ZNF285, RGS7BP, NUDT10, HNRNPH2, POLL, PRMT9, CYTH2, MIB2, CCL25,
PKP4, ZFC3H1, CTC-329H14.1, PLCL2, GOLGA2P8, MAP3K1, MTND4P9, CHRM3, ATG4D, MTND4P25, SULT1A3, HLCS, FAM153B, AP000349.1, AP000349.2, XKR3, AC083863.5, THAP8, CTD-3092A11.1, MADCAM1, GMFB, RIBC1, SAMD15, BRD10, HMGB1P44,
AL596220.1, AC009487.6, KRT18P35, AC004985.12, PDXDC2P, BRPF3, SEC14L5, RPS6KA6, STK32C, MTND5P19, NCAM2, CDK5RAP3, NEDD9, SINHCAFP1, PCNPP1, RP11-403P17.5, STK36, CTD-2369P2.12, DCAF5, ZNF43, DND1P1, DLX6, ECI2, HEMK2, HNRNPRP1,
SUDS3P1, CZIB, PYY2, IL21, ADAT3, FAM193B, PRH2, CROCCP3, IFT81, SENP2, XXYLT1, PCGF3, JMJD1C, RBMX2P5, RIPOR3, SPATA2L, CTD-3030D20.1, BTBD18, PLEKHA7, LIMS4, ERCC2, RP11-366M4.15, RP11-419C5.2, DIS3, RACK1,
ADRA1D, ZDHHC19, CTC-479C5.6, PRDX6, XRCC1, AC243756.1, MYO16, TSEN34, FAM13C, PRPF3, SUSD3, KRT18P18, RP11-452N17.1, LYRM1, CRYZL1, RP11-678D18.1, ALG10B, MRAS, PCMTD1P2, GNPDA2, PARD3, KMT2C, WNT6, WASF4P, GGN,
ZIC2, CCS, PARD6G, AKR1E2, SMG1P5, PPP4R4, ENPP7P8, SRP72, LARP4P, NT5DC4, RPL5P7, TCEAL7, TEX56P, AIFM2, PLXNC1, DRC7, PARL, FASTKD3, COL6A4P2, CH17-5A7.1, AC104308.2, SNX24, TARDBP, PIDD1, CPEB1,
VWA8, PACRGL, ZNF347, ZNF829, RP11-844P9.2, HSPA13, CEP57, RTL8C, ZSWIM8, RP11-226E21.4, CEP104, TRPT1, TMEM196, RPS20P1, FNDC4, SEMA5B, CMC4, MFAP1, CH17-13I23.3, KRT8P12, APBB2, AC007326.1, LMBR1, TMEM52, APOOP5,
RP11-466F5.6, RP11-368J21.3, RP11-23J9.7, SLC4A8, TMEM161A, RPL21P126, ZNF618, RHBDL1, C2orf81, VGLL4, ZNF547, TMEM191C, NOL4L, UBE2Q2P2, ANKRD11, LA16C-17H1.3, RP11-373E16.1, RP11-339B9.1, KIAA0753, WBP4, RP11-545A16.3, RBM5, RP11-166B2.1, PTMAP4, HNRNPA3P3,
PHF21B, NPIPB4, ARID4B, COIL, GREB1L, LONP1, AC006116.20, DIP2B, RPL12P47, RP11-460N20.4, RSU1P2, RNF170, TMEM191B, CLCN6, RP11-1415C14.3, LMNTD1, CH17-478G19.2, WWP1, GOLGA2P10, ZNF680, RCAN2, RP1-121G13.3, PHF6, RYK, BSDC1
